Disease: medulloblastoma
Species: Rattus norvegicus
Database: Rat Genome Database disease ontology annotations
Description: An infratentorial cancer that is located in the lower part of the brain and is a type of primitive neuroectodermal tumor.
Identifier: DOID:0050902
Synonyms: brain medulloblastoma; circumscribed arachnoidal cerebellar sarcoma; CNS PNET; CPNET; desmoplastic medulloblastoma; desmoplastic medulloblastomas
Parent terms: is a infratentorial cancer; is a Primitive Neuroectodermal Tumors
Child terms with annotated genes: cerebellar medulloblastoma (1); medulloblastoma WNT activated (22); medulloblastoma SHH activated (14); medulloblastoma non-WNT/non-SHH (19); desmoplastic/nodular medulloblastoma (2)
Evidence codes: IGI genetic interaction; ISO sequence orthology; ISS sequence or structural similarity

Genes annotated directly (67):
- Ctcf (CCCTC-binding factor): ISO from ClinVar PMID:24130125
- Scg5 (secretogranin V): ISO from CTD PMID:17334394
- Apc (APC regulator of WNT signaling pathway): ISO PMID:17238184; ISO from CTD PMID:7661930
- Brd3 (bromodomain containing 3): ISO from CTD PMID:24231268
- Ret (ret proto-oncogene): ISO from ClinVar PMID:11436122
- Cdk6 (cyclin-dependent kinase 6): ISO from CTD PMID:19270706 | disease progression, ISO PMID:16314645
- S100a6 (S100 calcium binding protein A6): ISO from CTD PMID:17579622
- Gstt1 (glutathione S-transferase theta 1): ISO PMID:18952980
- Pik3cg (phosphatidylinositol-4,5-bisphosphate 3-kinase, catalytic subunit gamma): ISO from CTD PMID:21652733
- L3mbtl2 (L3MBTL histone methyl-lysine binding protein 2): ISO from CTD PMID:19270706
- Erbb2 (erb-b2 receptor tyrosine kinase 2): ISO from CTD PMID:20168248
- Smo (smoothened, frizzled class receptor): ISS from MouseDO | treatment, ISO PMID:22084163
- Pik3ca (phosphatidylinositol-4,5-bisphosphate 3-kinase, catalytic subunit alpha): ISO from ClinVar PMID:15016963
- Ptch1 (patched 1): ISO from ClinVar PMID:16301862; ISO from CTD PMID:18347096; ISO PMID:19321799; 1 more
- Gstm1 (glutathione S-transferase mu 1): ISO PMID:18952980
- Brd2 (bromodomain containing 2): ISO from CTD PMID:24231268
- Vav1 (vav guanine nucleotide exchange factor 1): ISO from CTD PMID:19270706
- Ptch2 (patched 2): ISO from CTD; ISO from OMIM; ISO from ClinVar PMID:25741868
- S100a4 (S100 calcium-binding protein A4): ISO from CTD PMID:17579622
- Sufu (SUFU negative regulator of hedgehog signaling): IGI PMID:27234928; ISO from CTD; ISO from OMIM; 2 more
- Prmt5 (protein arginine methyltransferase 5): ISO from CTD PMID:31694585
- Mpl (MPL proto-oncogene, thrombopoietin receptor): ISO from CTD PMID:19270706
- Irs2 (insulin receptor substrate 2): ISO from CTD PMID:19270706
- Ehmt1 (euchromatic histone lysine methyltransferase 1): ISO from CTD PMID:19270706
- Brca2 (BRCA2, DNA repair associated): ISO from CTD; ISO from OMIM; ISO from ClinVar PMID:1044354; 2 more
- Dicer1 (dicer 1 ribonuclease III): ISO from ClinVar PMID:25741868
- Ccnd1 (cyclin D1): ISO PMID:16943274
- Pdgfra (platelet derived growth factor receptor alpha): ISO from CTD PMID:19270706 | severity, ISO PMID:25576913
- Ifng (interferon gamma): ISS from MouseDO
- Rb1 (RB transcriptional corepressor 1): ISO PMID:10783170; ISO from ClinVar PMID:25741868
- Cdk9 (cyclin-dependent kinase 9): ISO from CTD PMID:31594641
- Brd4 (bromodomain containing 4): ISO from CTD PMID:24231268
- Mycl (MYCL proto-oncogene, bHLH transcription factor): ISO from CTD PMID:19270706
- Scml2 (Scm polycomb group protein like 2): ISO from CTD PMID:19270706
- Ddx3x (DEAD-box helicase 3, X-linked): ISO from ClinVar PMID:22722829; ISO from CTD PMID:27058758
- Fli1 (Fli-1 proto-oncogene, ETS transcription factor): ISO from CTD PMID:19270706
- Skp2 (S-phase kinase associated protein 2): ISO from CTD PMID:19270706
- L3mbtl3 (L3MBTL histone methyl-lysine binding protein 3): ISO from CTD PMID:19270706
- Stat3 (signal transducer and activator of transcription 3): ISO from CTD PMID:19001435
- Wrn (WRN RecQ like helicase): ISO from ClinVar PMID:16673358
- Smyd4 (SET and MYND domain containing 4): ISO from CTD PMID:19270706
- Ctnnb1 (catenin beta 1): ISO from CTD; ISO from OMIM; ISO from ClinVar PMID:10072352
- Arid1b (AT-rich interaction domain 1B): ISO from ClinVar PMID:25741868
- Ccne1 (cyclin E1): ISO from CTD PMID:19270706
- S100a10 (S100 calcium binding protein A10): ISO from CTD PMID:17579622
- Strada (STE20 related adaptor alpha): ISO from CTD PMID:21652733
- Nono (non-POU domain containing, octamer-binding): ISO from ClinVar PMID:25741868
- Gpr161 (G protein-coupled receptor 161): ISO from CTD; ISO from OMIM; ISO from ClinVar PMID:25741868
- Pramex1 (PRAME like, X-linked 1): ISO from CTD PMID:16179254
- Atoh1 (atonal bHLH transcription factor 1): ISO from CTD PMID:18347096
- Rassf1 (Ras association domain family member 1): ISO from CTD PMID:21880625
- Kdm4c (lysine demethylase 4C): ISO from CTD PMID:19270706; ISO PMID:19270706
- Elp1 (elongator acetyltransferase complex subunit 1): ISO from CTD; ISO from OMIM; ISO from ClinVar PMID:11179008; 1 more
- Dnmt1 (DNA methyltransferase 1): ISO from CTD PMID:19155313
- Hic1 (HIC ZBTB transcriptional repressor 1): ISO from CTD PMID:18347096
- Tsc2 (TSC complex subunit 2): ISO PMID:11603814
- Smarca4 (SWI/SNF related BAF chromatin remodeling complex subunit ATPase 4): ISO from ClinVar PMID:21163964
- Tp53 (tumor protein p53): ISO from ClinVar PMID:10089074; ISO from ClinVar PMID:10411893; ISO PMID:10783170 | disease progression, ISO PMID:11451203
- Myc (MYC proto-oncogene, bHLH transcription factor): ISO from CTD PMID:19270706
- Kdm4b (lysine demethylase 4B): ISO from CTD PMID:19270706; ISO PMID:19270706
- Kat6a (lysine acetyltransferase 6A): ISO from CTD PMID:19270706
- Otx2 (orthodenticle homeobox 2): ISO from CTD PMID:19270706
- Prkar1a (protein kinase cAMP-dependent type I regulatory subunit alpha): ISO from ClinVar PMID:26822237
- Rad50 (RAD50 double strand break repair protein): ISO from ClinVar PMID:19409520
- Akt3 (AKT serine/threonine kinase 3): ISO from ClinVar PMID:18813315
- Mycn (MYCN proto-oncogene, bHLH transcription factor): ISO from CTD PMID:19270706
- Esr2 (estrogen receptor 2): ISO from CTD PMID:21351254

Genes annotated directly: ISO from ClinVar (4):
- Ank3 (ankyrin 3)
- Foxo3 (forkhead box O3)
- Arid1a (AT-rich interaction domain 1A)
- Tubb4a (tubulin, beta 4A class IVa)

Further genes annotated to more specific terms (29):
- Chd7 (chromodomain helicase DNA binding protein 7)
- Tert (telomerase reverse transcriptase)
- Cic (capicua transcriptional repressor)
- Gli2 (GLI family zinc finger 2)
- Csnk2b (casein kinase 2 beta)
- Nsd2 (nuclear receptor binding SET domain protein 2)
- Crebbp (CREB binding lysine acetyltransferase)
- Kmt2c (lysine methyltransferase 2C)
- Rac1 (Rac family small GTPase 1)
- Kmt2a (lysine methyltransferase 2A)
- Gps2 (G protein pathway suppressor 2)
- Kmt2d (lysine methyltransferase 2D)
- Smarce1 (SWI/SNF related BAF chromatin remodeling complex subunit E1)
- Pten (phosphatase and tensin homolog)
- Msh6 (mutS homolog 6)
- Kbtbd4 (kelch repeat and BTB domain containing 4)
- Dnmt3a (DNA methyltransferase 3 alpha)
- Arid2 (AT-rich interaction domain 2)
- Ctdnep1 (CTD nuclear envelope phosphatase 1)
- Kdm3b (lysine demethylase 3B)
- Rad21 (RAD21 cohesin complex component)
- Ezh2 (enhancer of zeste 2 polycomb repressive complex 2 subunit)
- Zic1 (Zic family zinc finger 1)
- Kdm5c (lysine demethylase 5C)
- Tbr1 (T-box brain transcription factor 1)
- Fbxw7 (F-box and WD repeat domain containing 7)
- Kdm6a (lysine demethylase 6A)
- Akt1 (AKT serine/threonine kinase 1)
- Nras (NRAS proto-oncogene, GTPase)
